Organism: Homo sapiens
Source: ChEA3 tissue library, hematopoietic
Content: genes co-expressed with the factor in samples of this tissue

Co-expressed genes (300):
AK4P6, HES2, TSPAN10, RIMS2, RP4-630C24.1, OR5BC1P, CA5A, RPL17P46, SSTR2, CHST6, DRAXIN, MOGAT3, DACT3, PDE4C, HAMP, MOBP, NMRK2, GHR, ACTR3BP5, GGT6, PLPP2, ATP6V0D2, RP11-307A17.2, TYRO3, MTND5P33,
PCDHB1, TFAP4, TCF23, GJC1, DOCK8-AS1, CAMK2B, PIGR, TACC2, SYNPO2L, PLA2G4C, SCRG1, MYH7B, RPS12P28, MYO15A, AL590762.11, NPFFR1, GLB1L3, FBXO27, CATSPERG, ADAM29, DBIL5P, MARVELD3, USHBP1, RP11-382D8.5, PROSER3,
SLC28A2, SLC29A4, ZNF793, TLCD2, PRR27, C5AR2, PRKN, TSLIG3C, ANKS4B, RBM22P2, HAP1, P2RX5-TAX1BP3, RP11-58E21.1, TMEM130, TMEM68, YWHAQP5, CYP2B7P, EFCAB12, ZNF843, ZNF713, ADGRF1, AC016712.1, ADAMTS4, CHST5, CFAP74,
SAMD5, SCN3B, KCTD19, MTND5P17, LRRC74B, TRIM16L, GALR1, HCAR1, SVOP, ZNF556, ARPIN, DENND2A, CTD-2521M24.4, RP11-286N22.8, RPLP0P2, TTYH1, MAS1, MDS2, GTF2IRD2, PTGR2, ZBTB8B, AC113618.2, SCIN, LGI1, ZNF382,
WTIP, AC073065.3, ANKRD62, ITIH5, DNAL1, RP11-54O7.10, TRIM73, SH2D3A, CPT1C, PSPN, SLC1A6, KCNJ5, ZNF674, C3orf70, CTRC, KCNK3, ABCB5, RBFOX3, SLC60A2, SLC24A2, HMGB1P39, FRMPD1, SULT2A1, ST8SIA1, Z97634.3,
FUT2, MGAT4C, CYP4F8, FITM2, ZNF969P, STMND1, SLC7A14, SCLY, PRELP, TMEM213, SEC14L6, KCNJ6, SLITRK2, RP11-229P13.2, AP4S1, DISP2, FER1L4, TTC16, SPIRE2, FFAR4, BNIP3P28, FBLIM1, RP1-34L19.1, TMEM169, RP11-44F14.1,
CA6, BCAS4, OTUD7B, SOX13, SPATA6L, KB-1980E6.2, PGBD5, KCNH6, CACNA1A, FFAR2, FBXO48, BMPR1A, RP11-15G8.1, SLC25A16, STRA6, RP11-597G23.1, RNF207, ONECUT3, CDKL5, GYG2P1, KIR3DX1, AC110926.4, SLC14A2, ABCA8, PRSS27,
LASP1NB, PCDHA10, NPHP1, ZBTB8A, C2orf80, PKD1L2, CTC-281F24.3, VSTM4, OPRD1, EML1, ARHGEF4, RFTN2, ALDH8A1, LRTM1, PDP2, RILPL1, WNT9B, GTF2IRD1, FARP1, MPV17L, SLC35E3, CTD-2245F17.3, MPLKIP, TNFRSF9, SPATA17,
CFAP221, ZPR1P1, GREB1, MEFV, GPR157, HINFP, CH17-60O17.11, IGHVII-44-2D, FKBP6, LRRC74BNL, CCDC198, IYD, C2orf92, ATCAY, RP11-354K4.1, GSDMB, CMB9-22P13.1, GEMIN6, SIM2, GALNT16, FBXW10, ZNF483, KSR2, ZNF554, CDC20B,
RP11-111M22.2, KCNA7, MIR9-1HG, AC156455.2, DNAH7, ARK2C, TINCR, LRRC36, STPG1, OPA3, LINC03042, ZNF774, NANOGP1, SLC16A10, PCDHA9, FAM227A, MOCS3, ZDHHC8BP, TIPE3, DMWD, SRGAP3, PRR19, RERG, DAPK2, HFE,
GFOD2, RSPH10B2, MAST1, CEP126, LRTOMT, HTR1D, CLCN2, MTND4P30, CYP3A43, DMC1, SLC52A1, L2HGDH, DSG3, AL354828.1, ANKS1B, CYP2B6, DENND2C, ACOXL, RP5-961K14.2, ACBD7, RGS9, ZNF19, MTFMT, ZNF716, TTC22,
RPP14, CCNB3P1, RAB36, SHH, AL354828.2, VSIG1, CCDC40, RP1L1, KCNE4, CHDH, SLC36A2, ZNF283, RSPH10B, ACOT11, IQANK1, AL049794.1, CATSPER2, SHISA9, DDX25, SLC47A1, CDH17, AQP6, ZNF383, SPACA6, SLC19A4P

Transcription factor: ZNF490 (zinc finger protein 490)
